Connective_tissue (part 3 of 4)
Homo sapiens, Enrichr library Jensen TISSUES

Set type: genes or proteins expressed in a tissue or cell type
Resource: http://tissues.jensenlab.org/

Genes, continued:
METTL6, METTL8, MEX3D, MFAP1, MFAP2, MFAP3, MFF, MFGE8, MFN1, MFN2, MFNG, MFRP, MFSD11, MFSD2A, MFSD6, MFSD6L, MFSD8, MGA, MGAT2, MGAT3, MGAT4A, MGAT4C, MGAT5, MGLL, MGMT,
MGP, MGRN1, MIA2, MIB1, MIB2, MICAL1, MICAL2, MICALL1, MICALL2, MICOS10, MICOS13, MICU1, MICU2, MICU3, MID1IP1, MID2, MIDEAS, MIEF2, MIER1, MIER2, MIF, MIF4GD, MIGA2, MIMS2, MINAR2,
MINDY1, MINDY2, MINDY3, MIOS, MIPEP, MIPOL1, MIR1-1HG, MIS12, MIS18BP1, MISO1, MITD1, MKI67, MKKS, MKNK2, MKRN1, MKRN2, MKX, MLF1, MLF2, MLH1, MLIP, MLLT1, MLLT11, MLLT3, MLLT6,
MLPH, MLST8, MLX, MLXIP, MLYCD, MMAA, MMACHC, MMADHC, MMEL1, MMGT1, MMP11, MMP14, MMP15, MMP2, MMP21, MMP23B, MMP25, MMP26, MMP3, MMP9, MMRN2, MMS19, MMUT, MN1, MNAT1,
MND1, MNMIP1, MNS1, MOB2, MOB4, MOCOS, MOCS1, MOCS2, MOCS3, MOGAT1, MOGAT3, MOGS, MOK, MON1A, MON2, MORC2, MORC3, MORF4L1, MORF4L2, MORN1, MORN3, MORN5, MOS, MOSPD1, MOSPD3,
MPC1, MPC2, MPDZ, MPEG1, MPHOSPH10, MPHOSPH6, MPHOSPH8, MPL, MPND, MPP1, MPP3, MPP7, MPPED2, MPRIP, MPST, MPV17L, MPZL1, MPZL3, MRAS, MRC2, MRE11, MRGPRE, MRGPRF, MRGPRX2, MRI1,
MRM1, MRM3, MRNIP, MRO, MROH1, MROH9, MRPL1, MRPL10, MRPL14, MRPL15, MRPL16, MRPL17, MRPL2, MRPL20, MRPL27, MRPL28, MRPL3, MRPL34, MRPL35, MRPL37, MRPL38, MRPL40, MRPL41, MRPL42, MRPL44,
MRPL45, MRPL47, MRPL48, MRPL50, MRPL51, MRPL52, MRPL54, MRPL55, MRPL57, MRPL9, MRPS10, MRPS11, MRPS12, MRPS15, MRPS16, MRPS18A, MRPS2, MRPS22, MRPS23, MRPS28, MRPS30, MRPS31, MRPS34, MRPS6, MRPS7,
MRPS9, MRRF, MRTFA, MRTFB, MRTO4, MS4A10, MS4A4A, MS4A4E, MS4A6A, MS4A7, MS4A8, MSANTD2, MSANTD3-TMEFF1, MSH2, MSH4, MSH6, MSI1, MSI2, MSL1, MSL2, MSL3, MSMB, MSMP, MSN, MSR1,
MSRB1, MSRB2, MSRB3, MST1R, MSTN, MSTO1, MSX1, MSX2, MT-CO1, MT-CO2, MT-CO3, MT-CYB, MT1A, MT1H, MT3, MTA2, MTA3, MTARC2, MTCH1, MTCH2, MTCL1, MTDH, MTERF1, MTERF3, MTERF4,
MTF1, MTFR1, MTFR2, MTG1, MTHFD1, MTHFD1L, MTHFS, MTHFSD, MTIF3, MTM1, MTMR1, MTMR10, MTMR11, MTMR12, MTMR3, MTMR4, MTMR6, MTMR7, MTNAP1, MTO1, MTPAP, MTPN, MTRES1, MTREX, MTRF1,
MTRF1L, MTRFR, MTRR, MTTP, MTURN, MTUS2, MTX1, MTX2, MTX3, MUC1, MUC2, MUCL1, MUL1, MUTYH, MVB12A, MVD, MVK, MVP, MX1, MX2, MXD1, MXI1, MXRA5, MXRA7, MXRA8,
MYADM, MYB, MYBBP1A, MYBL2, MYC, MYCBP, MYCBPAP, MYD88, MYEF2, MYEOV, MYF5, MYG1, MYH10, MYH15, MYH9, MYL5, MYLK, MYLK3, MYLK4, MYNN, MYO10, MYO16, MYO18A, MYO19, MYO1A,
MYO1C, MYO1E, MYO1F, MYO1H, MYO5B, MYO7A, MYO7B, MYO9A, MYO9B, MYOCD, MYOD1, MYOG, MYOM2, MYOM3, MYOT, MYRF, MYRIP, MYSM1, N4BP1, N4BP2, N4BP2L1, N4BP2L2, N4BP3, NAA10, NAA15,
NAA25, NAA35, NAA38, NAA60, NAA80, NAALAD2, NAALADL2, NAB1, NAB2, NABP2, NACC1, NACC2, NADK, NADK2, NADSYN1, NAE1, NAF1, NAGA, NAGK, NAIP, NALCN, NALF1, NALF2, NAMPT, NANOS1,
NANOS3, NANS, NAP1L1, NAP1L3, NAP1L4, NAP1L5, NAPA, NAPB, NAPEPLD, NAPG, NAPRT, NARS1, NARS2, NASP, NAT1, NAT10, NAT16, NAT9, NAV1, NAV3, NAXD, NAXE, NBAS, NBEA, NBL1,
NBN, NBPF11, NBPF12, NBPF14, NBPF15, NBPF20, NBPF3, NBPF4, NBPF6, NBR1, NCAM1, NCAM2, NCAPD2, NCAPD3, NCAPG, NCAPG2, NCBP1, NCBP2, NCBP2L, NCBP3, NCF2, NCF4, NCK1, NCK2, NCKAP1,
NCKAP5, NCKAP5L, NCKIPSD, NCLN, NCOA1, NCOA3, NCOA5, NCOA6, NCOA7, NCOR1, NCOR2, NCR3LG1, NCS1, NDE1, NDEL1, NDFIP1, NDFIP2, NDNF, NDRG1, NDRG2, NDRG4, NDST1, NDST4, NDUFA12, NDUFA13,
NDUFA2, NDUFA3, NDUFA5, NDUFA8, NDUFA9, NDUFAB1, NDUFAF1, NDUFAF2, NDUFAF3, NDUFAF4, NDUFAF6, NDUFAF7, NDUFB1, NDUFB11, NDUFB3, NDUFB5, NDUFB6, NDUFB8, NDUFB9, NDUFS3, NDUFS4, NDUFS5, NDUFS6, NDUFS8, NDUFV3,
NEBL, NECAB1, NECAP1, NECAP2, NECTIN1, NECTIN3, NEDD1, NEDD4, NEDD8, NEDD9, NEFH, NEFM, NEK1, NEK10, NEK3, NEK4, NEK5, NEK7, NEK8, NELFA, NELFB, NELL1, NEMF, NEMP1, NENF,
NEO1, NES, NET1, NETO2, NEU4, NEURL1, NEURL1B, NEURL4, NEUROD4, NEUROG2, NEUROG3, NEXMIF, NEXN, NF2, NFAM1, NFASC, NFATC2, NFATC3, NFATC4, NFE2L1, NFE2L2, NFIA, NFIB, NFIC, NFIL3,
NFKB1, NFKB2, NFKBIA, NFKBIB, NFKBID, NFKBIE, NFRKB, NFS1, NFU1, NFYA, NFYB, NGB, NGEF, NGFR, NGLY1, NGRN, NHEJ1, NHLH1, NHLRC2, NHS, NHSL1, NHSL2, NHSL3, NIBAN1, NIBAN2,
NICOL1, NID2, NIF3L1, NIP7, NIPA1, NIPAL3, NIPBL, NIPSNAP2, NIPSNAP3A, NIPSNAP3B, NISCH, NIT1, NIT2, NKAPD1, NKD1, NKTR, NKX2-2, NKX2-3, NKX3-1, NKX3-2, NKX6-3, NLGN3, NLGN4X, NLGN4Y, NLRP1,
NLRP10, NLRP12, NLRP13, NLRP14, NLRP2, NLRP4, NLRP6, NLRP7, NLRX1, NMB, NME1, NME3, NME6, NME8, NME9, NMNAT2, NMNAT3, NMRAL1, NMS, NMT1, NMT2, NMU, NMUR1, NNT, NOA1,
NOAZFP, NOB1, NOBOX, NOL10, NOL11, NOL3, NOL4, NOL4L, NOL7, NOL8, NOMO1, NOMO2, NOMO3, NONO, NOP58, NOPCHAP1, NOS2, NOSIP, NOSTRIN, NOTCH1, NOTCH2NLA, NOTCH3, NOX4, NPAS2, NPAS3,
NPAS4, NPB, NPC1, NPC2, NPDC1, NPEPL1, NPEPPS, NPFFR1, NPFFR2, NPHS1, NPIPA1, NPIPA3, NPIPB7, NPLOC4, NPM1, NPM3, NPR1, NPR3, NPRL2, NPS, NPTX2, NPY, NPY2R, NPY4R, NQO1,
NQO2, NR1D1, NR1H3, NR1H4, NR2C2AP, NR2F1, NR3C1, NR3C2, NR4A2, NR4A3, NR5A2, NRAS, NRBP1, NRBP2, NRCAM, NRDC, NRDE2, NREP, NRG4, NRIP1, NRIP3, NRK, NRP1, NRP2, NRROS,
NRSN2, NSA2, NSD2, NSD3, NSDHL, NSF, NSG1, NSL1, NSMAF, NSMCE1, NSMCE4A, NSMF, NSRP1, NSUN4, NSUN5, NSUN6, NT5C, NT5C2, NT5C3A, NT5C3B, NT5DC4, NT5E, NT5M, NTAN1, NTAQ1,
NTF3, NTHL1, NTPCR, NTRK2, NTRK3, NUAK1, NUAK2, NUB1, NUBP1, NUBP2, NUCB1, NUCB2, NUCLEOLIN, NUDC, NUDCD2, NUDCD3, NUDT1, NUDT12, NUDT14, NUDT15, NUDT17, NUDT2, NUDT22, NUDT4, NUDT6,
NUDT7, NUDT8, NUDT9, NUFIP1, NUFIP2, NUMA1, NUMB, NUMBL, NUP107, NUP153, NUP155, NUP210, NUP42, NUP43, NUP50, NUP58, NUP62, NUP62CL, NUP88, NUS1, NUTF2, NXF1, NXF3, NXF5, NXNL2,
NXPE2, NXPH1, NXT2, NYAP1, NYAP2, NYNRIN, OARD1, OAS1, OAS2, OAS3, OAZ1, OAZ3, OBI1, OBSCN, OBSCN-AS1, OBSL1, OCA2, OCEL1, OCIAD1, OCLN, OCRL, OCSTAMP, ODAD1, ODC1, ODF2L,
ODR4, OFCC1, OFD1, OGA, OGDH, OGFOD1, OGFOD2, OGFR, OGG1, OGN, OGT, OIT3, OLA1, OLAH, OLIG3, OOSP1, OPA1, OPA3, OPCML, OPHN1, OPN3, OPRK1, OPTN, OR10AD1, OR10G3,
OR10Q1, OR10S1, OR11H4, OR13D1, OR2A1, OR2A25, OR2A4, OR2A7, OR2K2, OR2M4, OR2T11, OR4C15, OR4C3, OR4K1, OR51J1, OR51T1, OR52D1, OR5T2, OR5V1, OR7C2, OR8U3, ORAI1, ORAI3, ORC1, ORC3,
ORC4, ORC5, ORM1, ORM2, OS9, OSBP, OSBP2, OSBPL10, OSBPL11, OSBPL1A, OSBPL2, OSBPL5, OSBPL7, OSBPL8, OSBPL9, OSER1, OSGEP, OSGEPL1, OSGIN2, OSM, OSMR, OSR1, OSTF1, OSTM1, OSTN,
OTOA, OTOF, OTOL1, OTOP1, OTOP2, OTOP3, OTP, OTUB1, OTUD1, OTUD3, OTUD4, OTUD6A, OTUD6B, OTUD7A, OTUD7B, OVCH1, OXCT1, OXER1, OXR1, OXSM, OXSR1, OXTR, P2RX1, P2RX2, P2RX7,
P2RY1, P2RY11, P2RY13, P2RY14, P2RY2, P2RY6, P3H2, P3H4, P4HA1, P4HA2, P4HA3, P4HB, P4HTM, PA2G4, PABIR1, PABIR2, PABPC1, PABPC3, PABPC4, PABPC5, PABPN1, PABPN1L, PACS1, PACSIN3, PADI3,
PAEP, PAFAH1B1, PAFAH1B2, PAG1, PAGE3, PAGR1, PAICS, PAIP2, PAK1, PAK1IP1, PAK4, PAK6, PALB2, PALD1, PALM, PALMD, PALS1, PALS2, PAN3, PANK4, PAOX, PAPOLA, PAPOLG, PAQR7, PARD3,
PARD3B, PARD6A, PARD6G, PARK7, PARM1, PARN, PARP1, PARP14, PARP2, PARP4, PARP6, PARPBP, PARS2, PARVA, PARVG, PASK, PATL1, PATZ1, PAWR, PAX4, PAXBP1, PAXIP1, PAXX, PBK, PBLD,
PBRM1, PBX1, PBX3, PBXIP1, PC, PCARE, PCBD1, PCBD2, PCBP1, PCBP2, PCBP3, PCCA, PCCB, PCDH1, PCDH10, PCDH17, PCDH18, PCDH19, PCDH7, PCDH8, PCDHAC2, PCDHB1, PCDHB10, PCDHB11, PCDHB12,
PCDHB14, PCDHB15, PCDHB16, PCDHB2, PCDHB4, PCDHB5, PCDHB8, PCDHGC4, PCED1A, PCGF1, PCGF3, PCGF5, PCIF1, PCK1, PCK2, PCLO, PCM1, PCMT1, PCMTD1, PCMTD2, PCNA, PCNP, PCNT, PCNX2, PCNX3,
PCNX4, PCOLCE, PCOLCE2, PCP4, PCSK4, PCSK7, PCTP, PCYOX1, PCYOX1L, PCYT1A, PCYT2, PDAP1, PDC, PDCD1, PDCD11, PDCD1LG2, PDCD2, PDCD4, PDCD5, PDCD6, PDCL, PDCL2, PDCL3, PDE11A, PDE12,
PDE1A, PDE1B, PDE1C, PDE2A, PDE3A, PDE3B, PDE4D, PDE4DIP, PDE5A, PDE6D, PDE7A, PDE7B, PDE8A, PDE8B, PDGFA, PDGFB, PDGFC, PDGFRA, PDGFRB, PDHA1, PDHA2, PDHB, PDIA3, PDIA4, PDIA5,
PDIA6, PDILT, PDK1, PDLIM1, PDLIM5, PDP1, PDP2, PDPK1, PDPN, PDPR, PDRG1, PDS5A, PDS5B, PDSS1, PDSS2, PDXK, PDXP, PDZD2, PDZD4, PDZD8, PDZD9, PDZK1, PDZK1IP1, PDZRN3, PDZRN4,
PEAK1, PEBP1, PECR, PEDS1, PEG3, PELI3, PELO, PELP1, PEMT, PENK, PEPD, PER3, PERM1, PES1, PEX11A, PEX13, PEX14, PEX16, PEX19, PEX26, PEX3, PEX39, PEX5, PFDN1, PFDN2,
PFDN4, PFDN5, PFKFB3, PFKL, PFKM, PFN1, PFN2, PFN4, PGAM1, PGAM2, PGAM4, PGAP2, PGAP3, PGAP4, PGAP6, PGBD1, PGBD2, PGCKA1, PGD, PGF, PGGHG, PGGT1B, PGK1, PGLS, PGLYRP2,
PGLYRP4, PGM1, PGM2, PGM3, PGP, PGPEP1, PGPEP1L, PGR, PGRMC1, PGS1, PHACTR1, PHACTR2, PHACTR3, PHACTR4, PHAF1, PHB1, PHB2, PHC1, PHC2, PHC3, PHEX, PHF11, PHF12, PHF14, PHF19,
PHF2, PHF20, PHF20L1, PHF21A, PHF23, PHF3, PHF5A, PHF6, PHF7, PHF8, PHGDH, PHIP, PHLDA2, PHLDA3, PHLDB1, PHLDB3, PHLPP1, PHLPP2, PHOSPHO2, PHPT1, PHRF1, PHTF2, PHYH, PHYHIP, PHYKPL,
PI15, PI16, PI4K2B, PI4KA, PI4KB, PIANP, PIAS1, PIAS4, PICALM, PICK1, PID1, PIDD1, PIERCE1, PIF1, PIGA, PIGB, PIGG, PIGH, PIGK, PIGL, PIGN, PIGQ, PIGU, PIGW, PIGZ,
PIH1D1, PIK3C2A, PIK3C3, PIK3CA, PIK3CB, PIK3CD, PIK3CD-AS1, PIK3IP1, PIK3R1, PIK3R3, PIK3R4, PIKFYVE, PILRB, PIM1, PIM2, PIN1, PINK1, PIP4P2, PIP5K1A, PIP5K1B, PIP5K1C, PIPOX, PISD, PITPNC1, PITPNM2,
PITRM1, PITX1, PITX3, PIWIL1, PIWIL4, PJA1, PJA2, PKD1L1, PKD1L1-AS1, PKD2, PKD2L1, PKD2L2, PKHD1L1, PKIA, PKIB, PKIG, PKM, PKN1, PKN2, PKNOX2, PLA1A, PLA2G10, PLA2G12A, PLA2G15, PLA2G2D,
PLA2G2E, PLA2G3, PLA2G4A, PLA2G4C, PLA2G4F, PLA2R1, PLAA, PLAAT5, PLAGL2, PLAT, PLAUR, PLB1, PLCB2, PLCD1, PLCD3, PLCD4, PLCE1, PLCG1, PLCG2, PLCH1, PLCH2, PLCL1, PLCL2, PLD1, PLD2,
PLD3, PLD4, PLD5, PLEC, PLEKHA1, PLEKHA3, PLEKHA4, PLEKHA5, PLEKHA7, PLEKHD1, PLEKHF2, PLEKHG1, PLEKHG2, PLEKHG4, PLEKHG5, PLEKHG6, PLEKHG7, PLEKHJ1, PLEKHM2, PLEKHM3, PLEKHO2, PLEKHS1, PLET1, PLG, PLGRKT,
PLIN1, PLIN3, PLIN4, PLK1, PLK2, PLK5, PLLP, PLOD1, PLOD2, PLP2, PLPBP, PLPP1, PLPP3, PLPP4, PLPP6, PLPPR5, PLRG1, PLS1, PLS3, PLSCR4, PLSCR5, PLTP, PLXDC1, PLXDC2, PLXNA1,
PLXNA2, PLXNB1, PLXNB2, PLXNC1, PLXND1, PM20D2, PMCH, PMFBP1, PML, PMM1, PMM2, PMPCA, PMS1, PMVK, PNCK, PNKP, PNMA1, PNMA8A, PNMA8B, PNN, PNPLA1, PNPLA4, PNPLA5, PNPLA6, PNPLA7,
PNPLA8, PNPT1, PNRC1, PNRC2, POC1A, POC1B, POC5, PODN, PODNL1, PODXL2, POFUT1, POFUT2, POFUT3, POFUT4, POGK, POGLUT2, POGLUT3, POGZ, POLA1, POLA2, POLB, POLD1, POLD3, POLDIP3, POLE2,
POLG, POLQ, POLR1A, POLR1B, POLR1D, POLR1F, POLR1G, POLR2A, POLR2B, POLR2C, POLR2D, POLR2F, POLR2G, POLR2H, POLR2I, POLR2J, POLR2J3, POLR3A, POLR3B, POLR3C, POLR3E, POLR3F, POLR3H, POLR3K, POLRMT,
POM121, POM121C, POM121L12, POMGNT1, POMK, POMP, PON1, PON2, POP4, POPDC1, POR, PORCN, POSTN, POTEB, POTEC, POTEE, POTEF, POTEG, POTEH, POTEI, POTEJ, POU2AF1, POU2F1, POU3F4, POU4F3,
POU6F1, POU6F2, PP13004, PP2D1, PPA1, PPA2, PPARD, PPARG, PPAT, PPCS, PPDPF, PPEF1, PPEF2, PPFIA1, PPFIA2, PPFIA4, PPFIBP1, PPHLN1, PPIA, PPIAL4G, PPIB, PPIC, PPID, PPIE, PPIG,
PPIL2, PPIL4, PPIL6, PPIP5K1, PPIP5K2, PPL, PPM1B, PPM1D, PPM1F, PPM1G, PPM1H, PPM1K, PPM1L, PPM1N, PPME1, PPOX, PPP1CA, PPP1CC, PPP1R12A, PPP1R12C, PPP1R13B, PPP1R13L, PPP1R14A, PPP1R14D, PPP1R15A,
PPP1R15B, PPP1R16A, PPP1R1B, PPP1R1C, PPP1R2, PPP1R21, PPP1R26, PPP1R27, PPP1R35, PPP1R37, PPP1R3D, PPP1R3E, PPP1R3F, PPP1R42, PPP1R7, PPP1R8, PPP1R9A, PPP2CA, PPP2CB, PPP2R1B, PPP2R2A, PPP2R2B, PPP2R2C, PPP2R2D, PPP2R3A,
PPP2R3C, PPP2R5B, PPP2R5E, PPP3CB, PPP3CC, PPP3R2, PPP4C, PPP4R1, PPP4R2, PPP4R3A, PPP4R3B, PPP6R1, PPP6R2, PPP6R3, PPRC1, PPT1, PPTC7, PPWD1, PQBP1, PRAF2, PRAG1, PRAMEF12, PRC1, PRCC, PRCP,
PRDM1, PRDM10, PRDM11, PRDM12, PRDM14, PRDM15, PRDM2, PRDM4, PRDM5, PRDM6, PRDM8, PRDX1, PRDX2, PRDX3, PRDX4, PRDX5, PRDX6, PREB, PRELID1, PRELID2, PRELID3B, PREP, PREX2, PRICKLE4, PRIMPOL,
PRKAA1, PRKAA2, PRKAB1, PRKAB2, PRKACA, PRKACB, PRKACG, PRKAG2, PRKAR1A, PRKAR1B, PRKAR2A, PRKCA, PRKCD, PRKCE, PRKCG, PRKCH, PRKCSH, PRKD1, PRKD2, PRKD3, PRKG1, PRKG2, PRKRA, PRKX, PRLH,
PRM3, PRMT1, PRMT2, PRMT2IP, PRMT3, PRMT5, PRMT6, PRMT7, PRMT8, PRNP, PROC, PRODH, PROKR1, PROKR2, PROM1, PROM2, PRORP, PROS1, PROSER1, PROSER2, PROZ, PRP4K, PRPF18, PRPF19, PRPF3,
PRPF31, PRPF39, PRPF4, PRPF40A, PRPF40B, PRPF6, PRPF8, PRPH, PRPS1, PRPSAP2, PRR12, PRR15, PRR15L, PRR16, PRR25, PRR29, PRR7, PRRC1, PRRC2A, PRRC2B, PRRG4, PRRT3, PRRT4, PRRX1, PRSS23,
PRSS27, PRSS36, PRSS37, PRSS48, PRSS50, PRSS53, PRSS54, PRSS55, PRSS57, PRTG, PRTN3, PRUNE2, PRX, PRXL2B, PSAP, PSAPL1, PSD4, PSEN1, PSENEN, PSG11, PSG3, PSG4, PSG5, PSG6, PSG8,
PSG9, PSIP1, PSKH1, PSKH2, PSMA1, PSMA3, PSMA4, PSMA5, PSMA6, PSMA8, PSMB1, PSMB10, PSMB3, PSMB4, PSMB6, PSMB7, PSMC1, PSMC2, PSMC3, PSMC3IP, PSMC4, PSMC5, PSMC6, PSMD1, PSMD10,
PSMD11, PSMD12, PSMD13, PSMD14, PSMD2, PSMD3, PSMD4, PSMD5, PSMD6, PSMD7, PSMD8, PSMD9, PSME3, PSMF1, PSMG2, PSMG3, PSPC1, PSTK, PSTPIP1, PSTPIP2, PTAFR, PTAR1, PTBP1, PTCD2, PTCH1,
PTCH2, PTCHD1, PTCHD4, PTDSS2, PTEN, PTER, PTF1A, PTGDS, PTGER4, PTGES, PTGES2, PTGES3, PTGES3L-AARSD1, PTGIS, PTGR1, PTGR3, PTH1R, PTHLH, PTK2, PTK6, PTMA, PTMS, PTPA, PTPDC1, PTPN1,
PTPN11, PTPN12, PTPN14, PTPN18, PTPN2, PTPN20, PTPN21, PTPN22, PTPN23, PTPN3, PTPN6, PTPN7, PTPN9, PTPRA, PTPRB, PTPRD, PTPRE, PTPRF, PTPRH, PTPRJ, PTPRN2, PTPRR, PTPRT, PTPRU, PTRH1,
PTRH2, PTRHD1, PTS, PTTG1, PTTG1IP, PUM1, PUM2, PUM3, PURB, PURG, PUS1, PUS10, PUS3, PUS7, PUS7L, PUSL1, PVRIG, PXDC1, PXDN, PXDNL, PXK, PXMP4, PXN, PXT1, PXYLP1,
PYCARD, PYCR1, PYGL, PYGO1, PYGO2, PYM1, PYROXD1, PYURF, PZP, Q6ZP70, Q6ZRL6, Q86TS6, Q8NAS8, Q8NAX6, Q96NP5, Q9H3C3, Q9P184, Q9P1L5, QARS, QKI, QPCTL, QRFP, QRICH1, QRICH2, QRSL1,
QSER1, QSOX2, QTGAL, QTMAN, QTRT1, QTRT2, R3HDM2, R3HDM4, RAB10, RAB11A, RAB11FIP1, RAB11FIP2, RAB11FIP3, RAB12, RAB13, RAB14, RAB15, RAB17, RAB18, RAB1A, RAB1B, RAB21, RAB23, RAB25, RAB27A,
RAB27B, RAB28, RAB29, RAB2A, RAB30, RAB31, RAB32, RAB34, RAB35, RAB3D, RAB3GAP1, RAB3GAP2, RAB5A, RAB5B, RAB5C, RAB5IF, RAB6A, RAB6B, RAB7A, RAB9A, RABAC1, RABEP1, RABEPK, RABGGTA, RABGGTB,
RABIF, RABL2A, RABL3, RABL6, RAC1, RAC2, RACK1, RAD1, RAD17, RAD18, RAD21, RAD23A, RAD23B, RAD50, RAD51, RAD51AP2, RAD51B, RAD54B, RAD54L, RAD9A, RADX, RAE1, RAET1E, RAF1, RAG2,
RAI14, RALA, RALB, RALGAPA2, RALGDS, RALGPS2, RALY, RAMAC, RANBP1, RANBP17, RANBP2, RANBP3, RANBP3L, RANBP6, RANBP9, RANGAP1, RAP1A, RAP1GAP2, RAP1GDS1, RAP2A, RAPGEF1, RAPGEF3, RAPGEF4, RAPGEF5, RAPGEFL1,
RAPH1, RAPSN, RARB, RARG, RARRES1, RARS1, RARS2, RASA2, RASA3, RASAL1, RASAL2, RASD1, RASEF, RASGEF1A, RASGEF1C, RASGRF1, RASGRF2, RASGRP2, RASGRP4, RASL11A, RASSF1, RASSF2, RASSF3, RASSF4, RASSF5,
RASSF6, RASSF8, RASSF9, RAVER1, RAVER2, RB1, RB1CC1, RBBP4, RBBP5, RBBP7, RBBP8, RBBP8NL, RBCK1, RBFA, RBFOX2, RBKS, RBL1, RBL2, RBM10, RBM12, RBM15, RBM17, RBM19, RBM20, RBM22,
RBM23, RBM25, RBM26, RBM27, RBM28, RBM3, RBM33, RBM34, RBM38, RBM39, RBM42, RBM43, RBM45, RBM48, RBM4B, RBM5, RBM6, RBM7, RBM8A, RBMS2, RBMS3, RBMX2, RBMXL1, RBMXL2, RBP4,
RBP5, RBP7, RC3H1, RCAN1, RCBTB2, RCC1, RCCD1, RCN1, RCN3, RCOR1, RCOR2, RCOR3, RCSD1, RDH13, RDH14, RDM1, REC114, REC8, RECK, RECQL, REDIC1, REEP1, REEP2, REEP5, REEP6,
REL, RELA, RELB, RELCH, RELL1, REM1, REN, REP15, REPIN1, REPS1, REPS2, RER1, RERE, RERG, RERGL, RESF1, REST, RET, RETNLB, RETREG2, RETREG3, RETSAT, REV1, REX1BD, REXO1,
REXO2, RFC1, RFC2, RFC3, RFC4, RFC5, RFESD, RFFL, RFK, RFPL4A, RFTN2, RFX5, RFXANK, RGCC, RGL1, RGL3, RGL4, RGMA, RGN, RGP1, RGS10, RGS11, RGS13, RGS14, RGS17,
RGS18, RGS19, RGS22, RGS3, RGS4, RGS6, RGS7, RGS7BP, RGS9BP, RHBDD1, RHBDD2, RHBDD3, RHBDF2, RHBDL1, RHBDL2, RHEBL1, RHEX, RHOA, RHOB, RHOBTB1, RHOBTB3, RHOD, RHOH, RHOJ, RHOT1,
RHOT2, RHOU, RHPN1, RHPN2, RIC3, RIC8A, RIC8B, RICTOR, RIF1, RIGI, RIIAD1, RILP, RILPL1, RILPL2, RIMBP2, RIMKLA, RIMOC1, RIMS1, RIMS2, RIMS4, RIN1, RIN2, RIN3, RINL, RINT1,
RIOK2, RIOK3, RIOX2, RIPK1, RIPK2, RIPK3, RIPOR3, RIPPLY3, RITA1, RLIM, RLN3, RMC1, RMDN1, RMDN2, RMDN3, RMI1, RMI2, RMND1, RMND5A, RMND5B, RNASE1, RNASE7, RNASE9, RNASEH2B, RNASEK-C17orf49,
RNASEL, RNF103, RNF11, RNF111, RNF113A, RNF113B, RNF114, RNF115, RNF121, RNF122, RNF125, RNF128, RNF13, RNF130, RNF135, RNF138, RNF139, RNF14, RNF141, RNF144A, RNF145, RNF146, RNF148, RNF149, RNF150,
RNF157, RNF167, RNF17, RNF170, RNF175, RNF180, RNF182, RNF187, RNF19A, RNF19B, RNF20, RNF207, RNF208, RNF212, RNF213, RNF214, RNF215, RNF216, RNF24, RNF31, RNF32, RNF32-DT, RNF38, RNF4, RNF40,
RNF43, RNF44, RNF6, RNF7, RNFT1, RNH1, RNMT, RNPEP, RNPEPL1, RO60, ROBO1, ROBO2, ROBO3, ROCK1, ROCK2, ROGDI, ROMO1, ROPN1, ROR2, RORA, RORB, ROS1, RP1-241P17, RP2, RP9,
RPA1, RPA2, RPA3, RPAIN, RPAP1, RPAP2, RPAP3, RPE, RPF1, RPIA, RPL10, RPL10L, RPL11, RPL12, RPL13, RPL13A, RPL14, RPL17-C18orf32, RPL21, RPL23, RPL26, RPL27, RPL27A, RPL3, RPL30,
RPL35, RPL36, RPL38, RPL5, RPL8, RPL9, RPN2, RPP14, RPP21, RPP25, RPP30, RPP40, RPRD1A, RPRML, RPS14, RPS15, RPS15A, RPS17, RPS19BP1, RPS2, RPS20, RPS21, RPS25, RPS27A, RPS3A,
RPS4X, RPS4Y1, RPS4Y2, RPS5, RPS6, RPS6KA1, RPS6KA2, RPS6KA3, RPS6KA4, RPS6KA5, RPS6KA6, RPS6KB1, RPS6KB2, RPS6KL1, RPS7, RPSA, RPTOR, RPUSD1, RPUSD2, RPUSD3, RPUSD4, RRAD, RRAGC, RRAS, RRAS2,
RRBP1, RREB1, RRM2B, RRN3, RRP15, RRP1B, RRP36, RRP8, RRP9, RSBN1L, RSF1, RSKR, RSL1D1, RSPH14, RSPH3, RSPO1, RSPO2, RSPO3, RSPRY1, RSRC1, RSRC2, RTF1, RTKN, RTKN2, RTL10,
RTL4, RTL5, RTL8A, RTL8B, RTL8C, RTL9, RTN3, RTN4, RTN4IP1, RTN4R, RTN4RL1, RTN4RL2, RTP2, RTP3, RTP4, RTP5, RTRAF, RUBCNL, RUFY1, RUFY2, RUFY3, RUFY4, RUMY1, RUMY2, RUMY4,
RUNDC1, RUNDC3A, RUNDC3B, RUNX2, RUSC1, RUSC2, RUSF1, RUVBL1, RUVBL2, RWDD1, RWDD2A, RWDD2B, RWDD4, RXRA, RXRB, RXRG, RYK, RYR2, RYR3, S100A1, S100A10, S100A11, S100A13, S100A14, S100A2,
S100A4, S100A6, S100B, S100P, S100PBP, S100Z, S1PR1, S1PR3, SAA4, SAAL1, SAC3D1, SACK1A, SACK1B, SACK1C, SACK1F, SACK1H, SACM1L, SACS, SAE1, SAFB, SAGE1, SALL1, SALL4, SAMD1, SAMD10,
SAMD11, SAMD12, SAMD14, SAMD15, SAMD3, SAMD4A, SAMD4B, SAMD9, SAMD9L, SAMHD1, SAMM50, SAMSN1, SAMTOR, SANBR, SAP18, SAP30BP, SAR1A, SAR1B, SARNP, SARS1, SART3, SASH1, SASS6, SAT1, SAXO1,
SAXO2, SAXO5, SAXO6, SAYSD1, SBDS, SBNO1, SBNO2, SBSPON, SCAF1, SCAF11, SCAF4, SCAF8, SCAI, SCAMP2, SCAMP4, SCAND1, SCAND3, SCAP, SCARA3, SCARA5, SCARB2, SCARF1, SCARF2, SCD, SCFD1,
SCFD2, SCG3, SCGB1D2, SCGB2A1, SCGB2B2, SCIMP, SCIN, SCLT1, SCLY, SCML2, SCN11A, SCN1A, SCN2B, SCN3A, SCN4B, SCN7A, SCN9A, SCNM1, SCNN1A, SCNN1B, SCNN1D, SCO1, SCP2, SCP2D1, SCP2D1-AS1,
SCPEP1, SCRG1, SCRIB, SCRN2, SCRN3, SCRT1, SCUBE1, SCUBE2, SCUBE3, SCX, SCYL2, SCYL3, SDAD1, SDC2, SDC3, SDC4, SDCBP, SDCCAG8, SDE2, SDF2, SDF2L1, SDHA, SDHAF2, SDHAF3, SDHAF4,
SDHB, SDHD, SDK1, SDR42E1, SDR9C7, SDS, SDSL, SEBOX, SEC14L1, SEC16A, SEC16B, SEC23B, SEC24B, SEC24C, SEC24D, SEC31A, SEC31B, SEC61A1, SEC61G, SEC62, SEC63, SECISBP2, SECISBP2L, SECTM1, SEH1L,
SEL1L, SEL1L3, SELENBP1, SELENOH, SELENOK, SELENOM, SELENOS, SELENOT, SEMA3A, SEMA3C, SEMA3E, SEMA3F, SEMA3G, SEMA4D, SEMA5A, SEMA6A, SEMA6B, SEMA7A, SENP1, SENP2, SENP6, SENP7, SENP8, SEPHS1, SEPTIN10
